# Neutral triglyceride lipases (NTRLIP)

Organism: Drosophila melanogaster
Source: FlyBase gene groups

Members (28):
CG10163, CG10357, CG13282, CG13562, CG17191, CG17192, CG17292, CG18258, CG18641, CG1986, CG34447, CG34448, CG4267, CG4582, CG5162, CG5665, CG5966, CG6271, CG6277, CG6283, CG6295, CG6296, CG6431, CG6472, CG6675,
CG6847, CG7367, sxe2

Identifier: FBgg0001739
Parent terms: subgroup of Triglyceride lipases (TRLIP)
